Organism: Candida albicans SC5314
Source: Gene Ontology annotations
Aspect: cellular component
Evidence codes: IBA biological aspect of ancestor; IEA electronic annotation

Genes annotated directly (2):
- KAR3 (Kar3p): located in, IEA
- CAALFM_C111250WA (microtubule-binding protein): is active in, IBA

Further genes annotated to more specific terms (2):
- CAALFM_C307770CA (uncharacterized protein)
- STU2

GO term: microtubule plus-end
The growing (plus) end of a microtubule. In vitro, microtubules polymerize more quickly at the plus end than at the minus end. In vivo, microtubule growth occurs only at the plus end, and the plus end switches between periods of growth and shortening, a behavior known as dynamic instability.
Identifier: GO:0035371
Synonyms: growing microtubule plus end; microtubule plus end
Parent terms: is a microtubule end
Child terms with annotated genes: cytoplasmic microtubule plus-end (2)
